Organism: Homo sapiens
Source: DSigDB
Evidence: ChEMBL activity

Targets (10):
- ABCC1 (ATP binding cassette subfamily C member 1 (ABCC1 blood group))
- AKR1C3 (aldo-keto reductase family 1 member C3)
- CYP1A2 (cytochrome P450 family 1 subfamily A member 2)
- CYP2C19 (cytochrome P450 family 2 subfamily C member 19)
- CYP2C9 (cytochrome P450 family 2 subfamily C member 9)
- CYP2D6 (cytochrome P450 family 2 subfamily D member 6 (gene/pseudogene))
- CYP3A4 (cytochrome P450 family 3 subfamily A member 4)
- PTGES (prostaglandin E synthase)
- PTGS1 (prostaglandin-endoperoxide synthase 1)
- PTGS2 (prostaglandin-endoperoxide synthase 2)

Compound: indomethacin
